# Peptidase family m14 (M14)

Organism: Drosophila melanogaster
Source: FlyBase gene groups

M14 non-peptidase homologs (M14-NPH) (2):
CG42264, CG8945

M14 metallocarboxypeptidases (M14P) (21):
- CG12374 (uncharacterized protein)
- CG14820 (uncharacterized protein)
- CG17633 (uncharacterized protein)
- CG18417 (uncharacterized protein)
- CG18585 (uncharacterized protein)
- CG2915 (uncharacterized protein)
- CG3097 (uncharacterized protein)
- CG31019 (uncharacterized protein)
- CG3108 (uncharacterized protein)
- CG32379 (uncharacterized protein)
- CG4017 (uncharacterized protein)
- CG4408 (uncharacterized protein)
- CG4678 (uncharacterized protein)
- CG7025 (uncharacterized protein)
- CG8539 (uncharacterized protein)
- CG8560 (uncharacterized protein)
- CG8562 (uncharacterized protein)
- CG8563 (uncharacterized protein)
- CG8564 (uncharacterized protein)
- Nna1 (Nna1 carboxypeptidase)
- svr (silver)

Identifier: FBgg0001519
Child terms with annotated genes: M14 non-peptidase homologs (M14-NPH) (2); M14 metallocarboxypeptidases (M14P) (21)
